# histidyl-tRNA aminoacylation

Organism: Candidozyma auris
Source: Gene Ontology annotations
Aspect: biological process
Evidence codes: IEA electronic annotation

The process of coupling histidine to histidyl-tRNA, catalyzed by histidyl-tRNA synthetase. The histidyl-tRNA synthetase is a class-II synthetase. The activated amino acid is transferred to the 3''-OH group of a histidine-accetping tRNA.

Genes annotated directly (1):
- CJI97_000789: acts upstream of or within, IEA

Identifier: GO:0006427
Parent terms: is a tRNA aminoacylation for protein translation
